oxidoreductase activity, acting on the CH-NH group of donors, quinone or similar compound as acceptor
Gallus gallus, Gene Ontology annotations

Catalysis of an oxidation-reduction (redox) reaction in which a CH-NH group acts as a hydrogen or electron donor and reduces quinone or similar compound.

Identifier: GO:0016649
Parent terms: is a oxidoreductase activity, acting on the CH-NH group of donors
Child terms with annotated genes: electron-transferring-flavoprotein dehydrogenase activity (2); proline dehydrogenase activity (2)
Aspect: molecular function
Evidence codes: IBA biological aspect of ancestor

Genes annotated directly (1):
- PRODH2 (proline dehydrogenase 2): enables, IBA

Further genes annotated to more specific terms (3):
- ETFDH (electron transfer flavoprotein dehydrogenase)
- AIFM2 (apoptosis inducing factor, mitochondria associated 2)
- PRODH (proline dehydrogenase 1)
